Compound: PHENYL-5-(1H-PYRAZOL-3-YL)-1,3-THIAZOLE
Species: Homo sapiens
Database: Probes & Drugs

Targets (13):
- ALDH1A1 (aldehyde dehydrogenase 1 family member A1): biochemical pActivity 4.55
- HPGDS (hematopoietic prostaglandin D synthase): biochemical pActivity 6.9; cellular pActivity 6.96
- KDM4E (lysine demethylase 4E): biochemical pActivity 4.5
- LMNA (lamin A/C): biochemical pActivity 7.75
- NFKB1 (nuclear factor kappa B subunit 1): biochemical pActivity 5.63
- NFKB2 (nuclear factor kappa B subunit 2): biochemical pActivity 5.63
- NPC1 (NPC intracellular cholesterol transporter 1): biochemical pActivity 5.85
- PHKA2 (phosphorylase kinase regulatory subunit alpha 2): biochemical pActivity 4.4
- RAB9A (RAB9A, member RAS oncogene family): biochemical pActivity 6.25
- RELA (RELA proto-oncogene, NF-kB subunit): biochemical pActivity 5.63
- SMN1 (survival of motor neuron 1, telomeric): biochemical pActivity 5.55
- TIMM10 (translocase of inner mitochondrial membrane 10): biochemical pActivity 5.41
- TIMM23 (translocase of inner mitochondrial membrane 23): biochemical pActivity 5.22
